Organism: Candida albicans SC5314
Source: Gene Ontology annotations
Aspect: cellular component
Evidence codes: IBA biological aspect of ancestor; IGI genetic interaction

Genes annotated directly (4):
- CAALFM_C406150CA (uncharacterized protein): is active in, IBA
- DLH1 (recombinase): located in, IGI with SGD:S000000981 PMID:8725225 | is active in, IBA
- RAD50 (MRX complex DNA-binding subunit): is active in, IBA
- RAD51 (recombinase): is active in, IBA

Further genes annotated to more specific terms (7):
- CAALFM_C101180CA (uncharacterized protein)
- CAALFM_C205900WA (SUMO ligase)
- CAALFM_C207530CA (serine/threonine protein kinase)
- CAALFM_C400030CA (uncharacterized protein)
- DDC1 (Ddc1p)
- MEC3 (Mec3p)
- SMT3 (SUMO family protein)

GO term: condensed nuclear chromosome
A highly compacted molecule of DNA and associated proteins resulting in a cytologically distinct nuclear chromosome.
Identifier: GO:0000794
Parent terms: is a nuclear chromosome; is a condensed chromosome
Child terms with annotated genes: checkpoint clamp complex (3); synaptonemal structure (4)
